flavoxate
Homo sapiens, DSigDB

Evidence: approved drug, PubChem bioassay activity

Targets (3):
- KCNH2 (potassium voltage-gated channel subfamily H member 2): IC50 24.1069 uM
- CYP1A2 (cytochrome P450 family 1 subfamily A member 2)
- CYP2D6 (cytochrome P450 family 2 subfamily D member 6 (gene/pseudogene)): Potency 7.9433 uM
